# T cell mediated cytotoxicity

Organism: Homo sapiens
Source: Harmonizome dataset GO Biological Process Annotations 2025
Set type: biological process
Association: gene-biological process associations from curated gene annotations
Measurement: association by literature curation

The directed killing of a target cell by a T cell through the release of granules containing cytotoxic mediators or through the engagement of death receptors. (Gene Ontology, GO_0001913)

Genes (9):
CADM1 CRTAM CTSH EMP2 HLA-A MICA THRB TRA ZNF395

Link: http://amigo.geneontology.org/amigo/term/GO:0001913
